# MSpppaaa

Organism: Caenorhabditis elegans
Source: WormBase anatomy annotations

embryonic cell

Genes expressed here (3):
- egl-18 (Putative transcription factor egl-18): WBPaper00004833
- elt-6 (Transcription factor elt-6): WBPaper00004833
- emb-9 (Collagen alpha-1(IV) chain): WBPaper00002813

Genes expressed here: enriched, WBPaper00061340 (300):
ace-1, acl-12, acly-2, acs-12, adah-1, adh-1, asp-17, B0361.3, B0507.2, best-19, C02D5.2, C03A3.1, C03B1.1, C05D2.8, C05E4.12, C05G5.5, C06A12.3, C08G9.1, C09D4.2, C13E3.1, C14C10.2, C15H9.4, C18A11.3, C27A7.5, C30G4.4,
C33C12.4, C34F6.10, C36A4.10, C36A4.11, C43C3.4, C44B11.6, C44B12.3, C44B12.6, C44B12.9, C45B11.9, C46F2.1, C50F2.5, C50F2.7, C50F4.6, C50F4.8, C53D5.1, C55A1.6, C55A6.10, C56C10.9, cars-1, ced-1, ceh-84, chdp-1, cogc-6, col-118,
cope-1, cpi-2, crh-2, cup-4, cyn-5, cyp-25A3, D2045.7, daf-37, dec-7, dep-1, dig-1, dmd-4, dnbp-1, E02H4.4, eat-20, efsc-1, egal-1, enpp-1, erd-2.1, esyt-2, eva-1, exoc-7, F07F6.2, F07H5.10, F10G8.8,
F11A10.6, F17C11.4, F18C5.10, F19B10.10, F19B10.2, F20G2.2, F20H11.1, F21C10.10, F22B5.5, F22B8.7, F22G12.4, F26B1.1, F26D2.15, F28F9.2, F29B9.8, F32D8.14, F32E10.8, F33G12.3, F33G12.6, F36D4.5, F38B7.3, F39B2.3, F41G4.8, F42A9.11, F47B8.3,
F49E8.6, F52D10.2, F53C11.1, F53C3.7, F53C3.8, F58E6.11, fbxa-41, fbxb-42, fbxb-43, fbxb-44, fbxb-74, fbxc-34, fkb-5, flp-10, frm-2, frm-5.1, frpr-21, galt-1, gar-2, ger-1, gid-2, gld-2, gldi-2, gldi-4, gly-10,
gly-18, golg-2, gon-2, gst-16, gst-7, gsto-2, gtnt-28, H09G03.1, H35B03.1, hex-1, hil-7, hlh-2, hlh-8, hsp-12.3, hst-3.1, imp-2, ina-1, inx-11, inx-8, irx-1, K01A2.4, K02D3.1, K02E2.11, K02E2.6, K03H1.13,
K06B9.6, K07E3.4, K08B12.3, K09E2.3, kin-33, lbp-1, lelo-3, let-268, let-381, let-607, letm-1, lgc-23, lgc-26, lgc-28, lgc-39, lido-6, lim-7, lin-1, lin-46, lmp-1, lsy-12, M106.8, M110.9, mct-6, mdt-27,
mig-22, mig-6, mtcu-2, nas-16, nas-19, nas-28, nas-36, nhr-7, nhx-5, nipa-1, nlp-4, nmur-3, npr-2, nssp-35, nstp-10, nxt-1, oac-34, orai-1, ostb-1, phy-2, pigc-1, plpp-1.3, pqn-96, qns-1, R04B3.2,
R06A10.1, R06A10.5, R07B7.10, R07B7.8, R07C3.13, R107.2, R53.5, rab-8, rabs-5, rabx-5, ret-1, rgl-1, rhgf-1, rml-1, sac-2, samt-1, scl-14, sdz-27, sea-1, sec-61.A, skat-1, slcr-46.3, smf-1, smim-14, smp-1,
sms-1, snu-23, soem-1, spig-12, sqv-4, srdf-2.2, srg-51, srh-24, srh-50, srsx-21, srt-63, str-12, str-23, sup-1, syp-4, T05H10.4, T07F12.4, T11B7.2, T16G12.10, T16G12.4, T20F5.7, T22C8.4, T22D1.8, T24D5.3, T25B9.9,
T25G12.11, T28C6.11, tag-275, tap-1, tbc-3, tbck-1, tfg-1, tmed-13, tol-1, tram-1, trx-4, tsct-1, ttr-1, ttr-21, txl-1, uev-1, ule-3, unc-37, unc-5, unc-53, uso-1, vab-2, VC27A7L.1, W01A11.1, W02B3.4,
W03G1.5, xbp-1, Y116A8C.3, Y38F1A.2, Y39B6A.5, Y41D4A.4, Y46G5A.15, Y47D3A.21, Y52B11A.20, Y54G2A.11, Y57G11C.28, Y57G11C.8, Y62H9A.13, Y71A12B.10, Y73F4A.1, Y73F4A.2, Y73F8A.26, Y7A5A.8, Y82E9BL.2, ZC8.6, ZK353.2, ZK686.3, ZK742.3, ZK856.18, ZK856.5

Identifier: WBbt:0005951
Parent terms: is a apoptotic cell; is a embryonic cell
